Organism: Xenopus tropicalis
Source: Alliance of Genome Resources disease annotations
Evidence codes: IEA electronic annotation

Associated genes (14):
- ccr2 (chemokine (C-C motif) receptor 2): implicated via orthology, IEA based on CCR3 (Hsa)
- csf3 (colony stimulating factor 3): implicated via orthology, IEA based on CSF3 (Hsa)
- cyba (cytochrome b-245 alpha polypeptide): implicated via orthology, IEA based on Cyba (Rno)
- epx (eosinophil peroxidase): implicated via orthology, IEA based on EPX (Hsa)
- fip1l1 (factor interacting with PAPOLA and CPSF1): implicated via orthology, IEA based on FIP1L1 (Hsa)
- il1b (interleukin 1 beta): implicated via orthology, IEA based on IL1B (Hsa)
- il5ra (interleukin 5 receptor subunit alpha): marker via orthology, IEA based on IL5RA (Hsa)
- itga4 (integrin subunit alpha 4): implicated via orthology, IEA based on Itga4 (Rno)
- LOC105946938 (interleukin-1 beta-like): implicated via orthology, IEA based on IL1B (Hsa)
- mpo (myeloperoxidase): implicated via orthology, IEA based on EPX (Hsa)
- npy5r (neuropeptide Y receptor Y5): implicated via orthology, IEA based on Npy5r (Rno)
- pdgfra (platelet derived growth factor receptor alpha): implicated via orthology, IEA based on PDGFRA (Hsa)
- ptafr (platelet activating factor receptor): implicated via orthology, IEA based on Ptafr (Rno)
- tmem147 (transmembrane protein 147): implicated via orthology, IEA based on TMEM147 (Hsa)

Further genes annotated to more specific terms (289):
abcc2, abcg2, abl1, ace, adam33, aicda, ak2, akr1c2, akr1c3, akr1c4, alb, ankrd27, ap3b1, apcs.2, apcs.3, apoe, arpc1b, asxl1, atp6v1b1, atp6v1b2, azgp1 (provisional), b2m, bcl10, bcl11a, bcl2,
bcl2l10, bcl2l2, bcl6, birc2, brd2, btk, c5, c5ar1, calr, capn14, card11, cbl, cbx7, ccdc50, ccl27, ccl28, ccn1, ccnd1, ccnd2, cd22, cd40, cd40lg, cd79b, cd86, cdkn2b,
cebpe, cfh, cfhr5, clpb, copz1, crp.1, crp.2, csf1r, csf3r, ctla4, cxcl10, cxcl9, cxcr2, cxcr4, cybb, cybc1, cyp1a1, cyp3a4, cyp3a4.2, cyp3a5, dbf4, dbf4b, dclre1c, dicer1, dis3,
dkc1, dock8, dpyd, dsg2, ednrb, eng, ephx1, ercc1, ercc2, ercc6, exosc2, ezh2, f13a1, f3, f5, fas, faslg, fcgr1, fcrla, fcrlb, fermt3, fgg, flt3, foxp3, fto,
g6pc3, gata1, gfi1, gpx1, gpx3, gstm1, gstt1, hax1, hk1, hyou1, ifng, igf2r, ikzf1, il10, il21r, il4r, il6, il6r, il6st, irf4, irf8, itgb2, itpa, jagn1, kdsr,
kit, kras, lbr, lgals1, lgals1.2, lgals1.3, lgals1.4, lig4, LOC100486598, LOC100487054, LOC100487846, LOC100490385, LOC100490728, LOC100494106, LOC100494132, LOC100494460, LOC100494522, LOC100494743, LOC100494903, LOC100495359, LOC100495518, LOC100496615, LOC100497496, LOC100497748, LOC100497957,
LOC101730710, LOC101731511, LOC101733893, LOC105946059, LOC105948365, LOC116406435, LOC116406461, LOC116406858, LOC116406860, LOC116409681, LOC116410450, LOC734139, lyst, maf, magt1, malt1, mbl2, mdm2, met, MGC69353, mhc1-uaa, mhc1-uba1.2, mhc1-uba12, mhc1-uba13, mhc1-uba13.2,
mhc1-uba13.3, mhc1-uba13.4, mhc1-uba14, mhc1-uba15, mhc1-uba16, mhc1-uba16.2, mhc1-uba16.3, mhc1-uba2.2, mhc1-uba4, mhc1-uba5, mhc1-uba6, mhc1-uba7.2, mhc1-uba7.3, mhc1-uba7.4, mhc1-uba7.5, mhc1-uba7.6, mhc1-uca, mhc1-uda, mhc2-daa, mhc2-dab, mki67, mr1l, ms4a1, mthfr, mtr,
mtrr, myb, myc, myd88, ncf1, ncf2, ncf4, nefh, nfatc2, nfkbia, nono, notch2, nox1, nqo1, nras, nudt15, pecam1, plat, pold1, pon2, prdm1, prtn3, psmb7, psmb7.2, rag1,
rag2, ranbp2, rarres1, rasgrp2, rbp1, robo1, rragc, rragd, sdc1, sec61a1, serpinf1, slco1b3, smurf2, sod2, sparc, srp54, srp68, stat2, stat3, stat3.2, stat5b, stat6, svep1l, tert, tgfb1,
thbd, themis, tlr9, tm7sf2, tnf, tnfrsf10b, tnfrsf17, tnfsf13, tp53, tpmt, trac, tyk2, tyms, ugt1a1, usb1, vav1, vegfa, vegfb, vma21, vps45, was, washc4, wdfy3, wdfy4, wdr1,
wipf1, XB22062350, XB5769266, XB5802829, XB5895996, XB5960289, xdh, xpo5, xpo5.2, xrcc1, xrcc3, xrcc4, xrcc5, znf341

Disease: leukocyte disease
A hematopoietic system disease that is located in white blood cells.
Identifier: DOID:9500
Synonyms: leukocyte disorder; leukocyte disorders
Parent terms: is a hematopoietic system disease
Child terms with annotated genes: immunodeficiency 108 (1); hereditary neutrophilia (1); immunodeficiency 7 (1); immunodeficiency 32B (1); aggressive NK-cell leukemia (2); leukostasis (2); phagocyte bactericidal dysfunction (23); mastocytosis (3); leukopenia (88); leukocyte adhesion deficiency (3); B-cell lymphoma (196); infectious mononucleosis (7); Leukocytosis (1); Eosinophilia (20); Pelger-Huet anomaly (2)
